Organism: Danio rerio
Source: Alliance of Genome Resources disease annotations
Evidence codes: IEA electronic annotation

Associated genes (1):
- traf7 (TNF receptor-associated factor 7): implicated via orthology, IEA based on TRAF7 (Hsa)

Disease: adenomatoid tumor
A small, circumscribed, benign tumor of the genital tract, composed of small glandlike spaces lined by flattened or cuboidal mesothelium-like cells. (From Dorland, 27th ed)
Identifier: DOID:746
Synonyms: adenomatoid tumors; adenomatoid tumour; benign localised epithelial mesothelioma; benign localized epithelial mesothelioma
Parent terms: is a benign mesothelioma; is a adenoma
